Organism: Mus musculus
Source: Gene Ontology annotations
Aspect: biological process
Evidence codes: IEA electronic annotation; ISO sequence orthology

Genes annotated directly (6):
- Crh (corticotropin releasing hormone): involved in, ISO; IEA
- Ucn2 (urocortin 2): involved in, ISO
- Oprm1 (opioid receptor, mu 1): involved in, ISO
- Oprk1 (opioid receptor, kappa 1): involved in, ISO; IEA
- Crhr2 (corticotropin releasing hormone receptor 2): involved in, ISO
- Tacr2 (tachykinin receptor 2): involved in, ISO; IEA

GO term: negative regulation of luteinizing hormone secretion
Any process that stops, prevents, or reduces the frequency, rate or extent of the regulated release of luteinizing hormone.
Identifier: GO:0033685
Synonyms: down regulation of luteinizing hormone secretion; down-regulation of luteinizing hormone secretion; downregulation of luteinizing hormone secretion
Parent terms: is a negative regulation of gonadotropin secretion; is a regulation of luteinizing hormone secretion
Regulates: negatively regulates luteinizing hormone secretion
